GO term: fucose metabolic process
Species: Drosophila melanogaster
Database: Gene Ontology annotations
Description: The chemical reactions and pathways involving fucose, or 6-deoxygalactose, which has two enantiomers, D-fucose and L-fucose.
Identifier: GO:0006004
Synonyms: fucose metabolism
Parent terms: is a hexose metabolic process
Child terms with annotated genes: L-fucose metabolic process (5)
Aspect: biological process
Evidence codes: IBA biological aspect of ancestor; IEA electronic annotation

Genes annotated directly (1):
- Fuca (alpha-L-fucosidase): involved in, IEA; IBA

Further genes annotated to more specific terms (5):
- CG12171 (uncharacterized protein)
- CG31546 (uncharacterized protein)
- CG31548 (uncharacterized protein)
- CG31549 (uncharacterized protein)
- CG3699 (uncharacterized protein)
